T cell, Intestine, Colorectal Cancer
Homo sapiens, CellMarker 2.0

Cell Ontology: CL:0000084
Papers: Multiregion single-cell sequencing reveals the transcriptional landscape of the immune microenvironment of colorectal cancer. Clinical and translational medicine 2021 (PMID 33463049) | Immunogenomics of Colorectal Cancer Response to Checkpoint Blockade: Analysis of the KEYNOTE 177 Trial and Validation Cohorts. Gastroenterology 2021 (PMID 34197832)
Tissue: Intestine
Condition: Colorectal Cancer

Marker genes (14):
- B3GAT1 (beta-1,3-glucuronyltransferase 1): reported as CD57; experiment (PMID 34197832)
- CD3: experiment (PMID 34197832)
- CD3D (CD3 delta subunit of T-cell receptor complex): experiment (PMID 33463049)
- CD3G (CD3 gamma subunit of T-cell receptor complex): experiment (PMID 33463049)
- CD45RA: experiment (PMID 34197832)
- CD45RO: experiment (PMID 34197832)
- CD8A (CD8 subunit alpha): reported as CD8; experiment (PMID 34197832)
- FOXP3 (forkhead box P3): experiment (PMID 34197832)
- HAVCR2 (hepatitis A virus cellular receptor 2): reported as TIM3; experiment (PMID 34197832)
- LAG3 (lymphocyte activating 3): experiment (PMID 34197832)
- PDCD1 (programmed cell death 1): reported as PD1; experiment (PMID 34197832)
- TCF7 (transcription factor 7): experiment (PMID 34197832)
- TNFRSF4 (TNF receptor superfamily member 4): reported as CD134; experiment (PMID 34197832)
- VSIR (V-set immunoregulatory receptor): experiment (PMID 34197832)
